# Sulpiride

Organism: Homo sapiens
Source: Harmonizome dataset CTD Gene-Chemical Interactions
Set type: chemical
Association: gene-chemical associations by manual literature curation
Measurement: association by literature curation

Genes (16):
- ADCY5 (adenylate cyclase 5)
- SCARB1 (scavenger receptor class B member 1)
- PRL (prolactin)
- TH (tyrosine hydroxylase)
- STAR (steroidogenic acute regulatory protein)
- DRD2 (dopamine receptor D2)
- CA2 (carbonic anhydrase 2)
- LHB (luteinizing hormone subunit beta)
- CAT (catalase)
- CA3 (carbonic anhydrase 3)
- CYP11A1 (cytochrome P450 family 11 subfamily A member 1)
- INS (insulin)
- SLC6A3 (solute carrier family 6 member 3)
- CCKBR (cholecystokinin B receptor)
- CACNA2D1 (calcium voltage-gated channel auxiliary subunit alpha2delta 1)
- KCNH1 (potassium voltage-gated channel subfamily H member 1)

Link: http://ctdbase.org/detail.go?type=chem&acc=D013469
